GO term: chromatin
Species: Caenorhabditis elegans
Database: Gene Ontology annotations
Description: The ordered and organized complex of DNA, protein, and sometimes RNA, that forms the chromosome.
Identifier: GO:0000785
Parent terms: is a cellular anatomical structure; part of chromosome
Child terms with annotated genes: histone acetyltransferase complex (37); nucleosome (89); euchromatin (6); heterochromatin (10); HULC complex (2); FACT complex (3); dosage compensation complex (5); CENP-A containing chromatin (3); SWI/SNF superfamily-type complex (36); Sin3-type complex (2)
Aspect: cellular component
Evidence codes: IBA biological aspect of ancestor; IDA direct assay; IEA electronic annotation; IMP mutant phenotype; ISS sequence or structural similarity

Genes annotated directly (66):
- mei-1 (Meiotic spindle formation protein mei-1): located in, IDA PMID:8027178
- tlk-1 (Protein kinase domain-containing protein;Serine/threonine-protein kinase tousled-like 1): located in, IDA PMID:15916946
- uad-2 (Chromo domain-containing protein): located in, IDA PMID:34187893; IDA PMID:41298378
- smz-1 (PDZ domain-containing protein): is active in, IBA | located in, IDA (part of sperm) PMID:16943775; IDA (part of spermatocyte; existence starts and ends during male meiotic nuclear division) PMID:16943775
- lin-61 (Protein lin-61): located in, IDA PMID:17409073
- gsp-4 (Serine/threonine-protein phosphatase PP1-delta): located in, IDA (part of sperm) PMID:16943775; IDA (part of spermatocyte; existence starts and ends during male meiotic nuclear division) PMID:16943775; IEA
- mdt-8 (Mediator of RNA polymerase II transcription subunit 8): located in, IDA PMID:41298378
- his-29 (Histone H2B 1): located in, IDA PMID:14697201
- gsp-3 (Serine/threonine-protein phosphatase PP1-gamma): located in, IDA (part of sperm) PMID:16943775; IDA (part of spermatocyte; existence starts and ends during male meiotic nuclear division) PMID:16943775; IEA
- cdt-1 (CDT1 Geminin-binding domain-containing protein): located in, IDA PMID:26842564
- nhr-10 (Nuclear hormone receptor family member nhr-10): located in, IMP PMID:30625328
- his-44 (Histone H2B 1): located in, IDA PMID:14697201
- pax-2 (Paired box protein 2 homolog): located in, IDA PMID:17021039
- knl-1 (Outer kinetochore KNL1 complex subunit knl-1): located in, IDA PMID:16273096
- htp-3 (HORMA domain-containing protein): located in, IDA PMID:18267094
- lag-1 (Suppressor of hairless protein homolog): located in, IDA PMID:23615264; IDA PMID:32839181
- hsf-1 (Heat shock transcription factor hsf-1): located in, IMP PMID:26759377
- egl-38 (Paired box protein 5 homolog): located in, IDA PMID:17021039; IDA PMID:31398431
- spch-3 (SPerm CHromatin enriched): located in, IDA (part of sperm) PMID:16943775; IDA (part of spermatocyte; existence starts and ends during male meiotic nuclear division) PMID:16943775
- his-11 (Histone H2B 1): located in, IDA PMID:14697201
- spch-2 (SPerm CHromatin enriched): located in, IDA (part of sperm) PMID:16943775; IDA (part of spermatocyte; existence starts and ends during male meiotic nuclear division) PMID:16943775
- rec-8 (Meiotic recombination protein rec-8): located in, IDA PMID:12827206
- baz-2 (Bromodomain adjacent to zinc finger domain protein 2): is active in, IBA | located in, IMP PMID:32103178
- tlf-1 (TATA box-binding protein-like 1): located in, IDA PMID:11030349
- atf-7 (Transcription factor atf-7): located in, IDA PMID:30789901
- gtf-2F2 (General transcription factor IIF subunit 2): located in, IDA PMID:41298378
- rsr-2 (SRRM2 protein homolog rsr-2): located in, IDA PMID:23754964
- crh-1 (CREB homolog crh-1): located in, IDA PMID:34260587
- mes-4 (Histone-lysine N-methyltransferase mes-4): is active in, IBA | located in, IMP (part of primordial germ cell) PMID:30929290
- dve-1 (Homeobox protein dve-1): located in, IDA PMID:32934238
- smc-3 (Structural maintenance of chromosomes protein 3): located in, IDA PMID:12827206; IEA
- let-607 (CREB-H transcription factor homolog let-607): located in, IMP PMID:27510972
- his-34 (Histone H2B 1): located in, IDA PMID:14697201
- atm-1 (Serine/threonine-protein kinase ATM): is active in, IBA | located in, IDA PMID:20062519
- vrk-1 (Serine/threonine-protein kinase VRK1): located in, IDA PMID:17170708
- ceh-60 (Homeobox protein ceh-60): located in, IDA PMID:30956009
- unc-62 (Homeobox protein unc-62): located in, IDA PMID:30956009
- him-17 (High Incidence of Males (increased X chromosome loss)): located in, IDA PMID:15315757
- ceh-28 (Homeobox protein ceh-28): located in, IDA PMID:25474681
- isw-1 (Chromatin-remodeling complex ATPase chain isw-1): is active in, IBA | located in, IDA PMID:16774993; IEA
- htz-1 (Histone H2A.V): located in, IDA PMID:24346701
- his-15 (Histone H2B 1): located in, IDA PMID:14697201
- smz-2 (PDZ domain-containing protein): is active in, IBA | located in, IDA (part of sperm) PMID:16943775; IDA (part of spermatocyte; existence starts and ends during male meiotic nuclear division) PMID:16943775
- klf-1 (Kruppel-like factor 1): located in, IDA PMID:31346165
- cdk-2 (Cyclin-dependent kinase 2;cyclin-dependent kinase): located in, IDA (part of sperm) PMID:17115027
- tofu-4 (Twenty One u-rna (21U-RNA) biogenesis Fouled Up): located in, IDA PMID:41298378
- let-858 (Pre-mRNA-splicing factor CWC22 homolog): located in, IDA PMID:9136012
- hda-1 (Histone deacetylase 1): located in, IDA PMID:32934238
- grh-1 (GRHL1/CP2 C-terminal domain-containing protein;Grainyhead-like protein 1 homolog;Grh/CP2 DB domain-containing protein): located in, IDA PMID:36688410
- taf-12 (Transcription initiation factor TFIID subunit 12): located in, IDA PMID:41298378
- spch-1 (SPerm CHromatin enriched): located in, IDA (part of sperm) PMID:16943775; IDA (part of spermatocyte; existence starts and ends during male meiotic nuclear division) PMID:16943775
- mrg-1 (Mortality factor related protein 1): located in, IMP (part of primordial germ cell) PMID:30929290
- cye-1 (G1/S-specific cyclin-E): located in, IDA (part of sperm) PMID:17115027
- nhr-68 (NR LBD domain-containing protein;Nuclear hormone receptor family member nhr-68): located in, IMP PMID:30625328
- gei-17 (E3 SUMO-protein ligase gei-17): is active in, IBA | located in, IDA PMID:19111656
- ubxn-3 (UBX domain-containing protein 3): located in, IDA PMID:26842564
- camt-1 (Calmodulin-binding transcription activator homolog 1): located in, IDA PMID:34499028
- gtf-2H2C (General transcription factor IIH subunit 2): located in, IDA PMID:41298378
- tipn-1 (Protein TIPIN homolog): located in, ISS
- zfp-1 (Zinc finger protein zfp-1): located in, ISS PMID:11904378
- scc-3 (Cohesin subunit scc-3): is active in, IBA | located in, IDA PMID:12827206
- him-1 (Structural maintenance of chromosomes protein 1): located in, IDA PMID:12827206
- rpb-5 (DNA-directed RNA polymerases I, II, and III subunit RPABC1): located in, IDA PMID:41298378
- nhr-23 (Nuclear hormone receptor family member nhr-23): located in, IDA PMID:35968765
- mau-2 (Maternal uncoordinated protein 2): is active in, IBA | located in, ISS
- set-6 (Histone-lysine N-methyltransferase set-6): is active in, IBA | located in, IMP PMID:32103178

Genes annotated directly: is active in, IBA (78):
swsn-4 mab-9 chd-7 mpz-4 ccep-290 asfl-1 T15H9.4 ztf-17 tbx-30 evl-14 tbx-39 set-19 spr-2 akir-1 chd-1 alkb-7 mys-4 bet-1 tbx-8 tbx-33 chd-3 hira-1 spr-5 lin-35 R09A8.2
mls-1 smrd-1 rbr-2 tbx-40 C50F7.3 set-20 set-32 hpr-17 chaf-1 tbx-32 F13C5.2 lsy-12 let-418 bet-2 tbx-43 tdp-1 lsd-1 tbx-9 tbx-41 tbx-7 gei-8 F10D11.5 R09A8.1 nap-1 tbx-35
csb-1 set-21 tbx-42 pqn-15 set-12 tbx-36 tbx-34 tbx-31 tbx-38 F40F9.3 dscc-1 unc-85 btf-1 met-1 mix-1 set-13 set-15 txt-1 tbx-2 miz-1 tbx-11 lin-59 eco-1 sin-3 sea-1
pop-1 tbx-37 jmjd-2

Genes annotated directly: located in, IEA (25):
athp-2, C09H5.7, F25B3.4, F52H3.6, his-13, his-17, his-2, his-25, his-27, his-32, his-40, his-42, his-45, his-49, his-55, his-59, his-6, his-63, his-71, his-72, his-9, pph-1, spt-5, T16G12.7, ZK354.9

Further genes annotated to more specific terms (149):
capg-1, cec-3, his-74, arp-6, his-35, taf-6.2, his-1, his-22, T22B7.4, dpy-27, his-31, his-20, his-26, hcp-3, cbp-1, swsn-2.2, Y105E8B.7, phf-10, dpy-28, his-43, his-19, hil-5, hil-1, his-16, ada-2,
let-526, his-39, lin-49, mes-2, rba-1, sumv-2, set-25, sig-7, dcp-66, athp-1, his-12, taf-5, gfl-1, rrp-8, vps-72, lin-40, F59E12.1, pbrm-1, cec-6, his-47, hil-4, mys-1, pole-3, lsy-13, his-7,
ZC155.2, ekl-4, his-56, his-18, Y73B6A.1, swsn-7, his-67, hil-2, his-70, dpy-26, hda-3, his-48, cec-1, Y43F8C.6, T01C3.2, ama-1, his-61, his-60, hda-2, zhit-1, phf-14, his-5, his-58, rfp-1, swsn-3,
Y17G9B.8, his-14, pcaf-1, hil-3, lin-53, aldo-1, snfc-5, ing-3, his-46, phf-15, taf-9, rad-54.L2, mys-2, orc-2, his-57, ruvb-1, aldo-2, Y43H11AL.1, his-54, cpar-1, ham-3, his-68, B0025.4, ubc-1, hmg-3,
nurf-1, his-33, htas-1, his-52, mcrs-1, his-62, taf-10, ssl-1, his-4, cdk-12, his-8, epc-1, his-65, his-3, wdr-5.1, mes-6, egl-27, hil-6, swsn-6, cec-7, his-51, spt-16, his-66, his-28, his-69,
his-21, his-37, ruvb-2, his-24, ZK1127.3, F20D6.9, hil-8, his-30, mes-3, taf-6.1, swsn-1, his-41, hpl-1, his-53, cdk-9, his-38, his-50, swsn-9, sir-2.1, his-10, his-73, trr-1, hmg-4, his-64
